# SMAD1 (SMAD family member 1) (part 4 of 6)

Organism: Homo sapiens
Source: GTRD 20.06
Method: at least one ChIP-seq meta-cluster of the factor in the promoter, -1000 to +100 bp from the transcription start site

Bound genes, continued:
HEIH, HELB, HELQ, HELZ, HELZ2, HEMGN, HEMK1, HEMK2, HEPACAM2, HEPH, HERC1, HERC3, HERC4, HERC5, HERPUD1, HERPUD2, HERPUD2-AS1, HES1, HES4, HES5, HES6, HESX1, HEXA, HEXB, HEXD,
HEXIM1, HEXIM2, HEY1, HEY2, HEY2-AS1, HEYL, HFE, HFM1, HGD, HGFAC, HGH1, HGS, HHAT, HHEX, HHIP, HHIP-AS1, HIBADH, HIBCH, HIC2, HID1, HIF1A, HIF1A-AS3, HIF1AN, HIGD2B, HIKESHI,
HILPDA, HILPDA-AS1, HINFP, HINT1, HINT2, HINT3, HIP1, HIPK1, HIPK1-AS1, HIPK2, HIPK3, HIRA, HIRIP3, HISLA, HIST1H3B, HIVEP1, HIVEP2, HIVEP3, HJURP, HJV, HK1, HK2, HK2-DT, HK3, HLA-A,
HLA-B, HLA-C, HLA-DMA, HLA-DMB, HLA-DPA1, HLA-DQA1, HLA-DQB1, HLA-DRA, HLA-DRB1, HLA-E, HLA-F, HLCS, HLCS-AS1, HLF, HLTF, HLTF-AS1, HLX, HM13, HM13-AS1, HM13-IT1, HMBOX1, HMBS, HMCES, HMCN1, HMG20A,
HMG20B, HMGA1, HMGA2, HMGB1, HMGB1P7, HMGB2, HMGB3, HMGB3P22, HMGB3P4, HMGCL, HMGCR, HMGCS1, HMGN1, HMGN1P15, HMGN1P32, HMGN1P6, HMGN2, HMGN3, HMGN3-AS1, HMGN4, HMGN5, HMGXB3, HMGXB4, HMMR, HMOX2,
HMSD, HMX3, HNF4A, HNF4A-AS1, HNF4G, HNMT, HNRNPA0, HNRNPA1, HNRNPA1P49, HNRNPA2B1, HNRNPA3, HNRNPA3P8, HNRNPAB, HNRNPC, HNRNPD, HNRNPDL, HNRNPF, HNRNPH1, HNRNPH2, HNRNPH3, HNRNPK, HNRNPL, HNRNPLL, HNRNPM, HNRNPR,
HNRNPU, HNRNPUL1, HNRNPUL2, HNRNPUL2-BSCL2, HOATZ, HOMER1, HOMER2, HOMER3, HOMEZ, HOOK1, HOOK2, HOOK3, HOTAIRM1, HOXA-AS3, HOXA1, HOXA10-HOXA9, HOXA11, HOXA11-AS, HOXA13, HOXA2, HOXA3, HOXA6, HOXA9, HOXB-AS1, HOXB2,
HOXB4, HOXB5, HOXB6, HOXB9, HOXC10, HOXC12, HOXC13, HOXC13-AS, HOXC4, HOXC5, HOXD11, HOXD8, HP, HP1BP3, HPAT5, HPCA, HPCAL1, HPD, HPDL, HPF1, HPGD, HPN, HPS1, HPS3, HPS4,
HPS5, HPS6, HPSE, HPX, HRC, HRH1, HRH2, HROB, HS1BP3, HS2ST1, HS3ST3B1, HS6ST1, HS6ST2, HSBP1, HSCB, HSD11B1L, HSD17B1-AS1, HSD17B11, HSD17B14, HSD17B3-AS1, HSD17B4, HSD17B6, HSD17B7, HSD17B8, HSD3B7,
HSD52, HSDL2, HSF1, HSF2, HSF2BP, HSF4, HSH2D, HSP90AA1, HSP90AB1, HSP90B1, HSPA13, HSPA1A, HSPA1B, HSPA1L, HSPA4, HSPA5, HSPA5-DT, HSPA6, HSPA8, HSPA9, HSPB1, HSPB6, HSPB9, HSPBP1, HSPD1,
HSPE1, HSPE1-MOB4, HSPG2, HSPH1, HTATIP2, HTATSF1, HTD2, HTR1A, HTR1B, HTR5A, HTR7, HTRA2, HTRA4, HTT, HTT-AS, HUS1, HUWE1, HVCN1, HYAL2, HYAL3, HYCC1, HYCC2, HYLS1, HYOU1, HYPK,
IARS1, IARS2, IBA57, IBA57-DT, IBTK, ICA1, ICA1L, ICAM1, ICAM2, ICAM3, ICAM4, ICAM4-AS1, ICAM5, ICE1, ICE2, ICE2P2, ICMT, ICMT-DT, ID1, ID2, ID2-AS1, ID3, IDE, IDH1, IDH1-AS1,
IDH2, IDH3A, IDH3B, IDH3G, IDI1, IDNK, IDO1, IDO2, IDS, IDUA, IER2, IER3, IER3IP1, IER5, IER5L, IFFO1, IFI16, IFI27L1, IFI27L2, IFI30, IFI35, IFI44L, IFI6, IFIH1, IFIT1,
IFIT2, IFIT3, IFIT5, IFITM1, IFITM2, IFNA2, IFNAR1, IFNAR2, IFNAR2-IL10RB, IFNGR1, IFNGR2, IFNWP19, IFRD1, IFRD2, IFT122, IFT140, IFT172, IFT20, IFT22, IFT25, IFT38, IFT46, IFT52, IFT54, IFT56,
IFT57, IFT70B, IFT74, IFT74-AS1, IFT80, IFT88, IGDCC4, IGF1, IGF1R, IGF2BP1, IGF2BP2, IGF2BP3, IGF2R, IGFBP3, IGFBP7, IGFL2, IGFL2-AS1, IGFL4, IGFLR1, IGHMBP2, IGHV1-24, IGHV3-23, IGHV3-57, IGKV6D-41, IGLV1-36,
IGLV1-47, IGLV1-51, IGLV3-19, IGLV3-21, IGLV3-32, IGLV3-7, IGLV3-9, IGLV6-57, IGLV9-49, IGSF11, IGSF23, IGSF3, IGSF6, IGSF9, IGSF9B, IK, IKBIP, IKBKB, IKBKB-DT, IKBKE, IKBKG, IKZF1, IKZF2, IKZF3, IKZF4,
IKZF5, IL10, IL10RA, IL10RB, IL11RA, IL12A-AS1, IL12B, IL13RA1, IL15RA, IL16, IL17RA, IL17RC, IL17RD, IL17RE, IL18BP, IL18R1, IL18RAP, IL19, IL1B, IL1R1, IL1R2, IL1RAP, IL1RN, IL20, IL21R,
IL23A, IL23R, IL2RB, IL33R, IL34, IL3RA, IL4, IL40, IL4I1, IL4R, IL5, IL5RA, IL6, IL6-AS1, IL6R, IL6R-AS1, IL6ST, IL6ST-DT, IL7, IL7R, IL9R, ILDR2, ILF2, ILF3, ILF3-DT,
ILK, ILKAP, ILRUN, ILRUN-AS1, IMMP1L, IMMP2L, IMMT, IMP3, IMP4, IMPA1, IMPA2, IMPACT, IMPDH1, IMPDH2, INAFM1, INAVA, INCA1, INCENP, ING1, ING3, ING4, ING5, INHA, INHBA, INIP,
INKA1, INKA2, INKA2-AS1, INMT, INMT-MINDY4, INO80, INO80B, INO80B-WBP1, INO80C, INO80D, INO80E, INPP1, INPP4A, INPP4B, INPP5A, INPP5B, INPP5D, INPP5E, INPP5F, INPP5J, INPP5K, INPPL1, INSIG1, INSIG1-DT, INSIG2,
INSL6, INSM1, INSM2, INSR, INTS1, INTS10, INTS11, INTS12, INTS13, INTS14, INTS15, INTS2, INTS3, INTS4, INTS5, INTS6, INTS6-AS1, INTS6L, INTS6L-AS1, INTS7, INTS8, INTS9, INVS, IP6K2, IPCEF1,
IPO11, IPO13, IPO4, IPO5, IPO7, IPO8, IPO9, IPO9-AS1, IPPK, IQANK1, IQCB1, IQCC, IQCE, IQCF2, IQCH, IQCH-AS1, IQCK, IQCN, IQGAP1, IQGAP2, IQGAP2-AS1, IQGAP3, IQSEC1, IQSEC2, IQSEC3,
IQSEC3P3, IQUB, IRAG1-AS1, IRAG2, IRAK1, IRAK2, IRAK4, IREB2, IRF1, IRF2, IRF2-DT, IRF2BP1, IRF2BP2, IRF2BPL, IRF3, IRF4, IRF5, IRF6, IRF7, IRF9, IRS2, IRX4, IRX5, ISCA1, ISG15,
ISG20, ISG20L2, ISL1, ISL1-DT, ISL2, ISLR, ISLR2, ISM2, ISOC1, ISOC2, IST1, ISY1, ISY1-RAB43, ISYNA1, ITCH, ITFG1, ITFG2, ITFG2-AS1, ITGA10, ITGA2, ITGA2B, ITGA3, ITGA4, ITGA5, ITGA6,
ITGA7, ITGA8, ITGA9, ITGA9-AS1, ITGAE, ITGAL, ITGAM, ITGAV, ITGAX, ITGB1, ITGB1-DT, ITGB1BP1, ITGB1BP2, ITGB2, ITGB2-AS1, ITGB3, ITGB3BP, ITGB5, ITGB7, ITGB8, ITIH1, ITIH4, ITK, ITLN1, ITLN2,
ITM2A, ITM2C, ITPA, ITPK1, ITPKA, ITPKB, ITPKB-IT1, ITPKC, ITPR1, ITPR1-DT, ITPR2, ITPR3, ITPRID1, ITPRID2, ITPRIP, ITPRIPL2, ITSN1, ITSN2, IVNS1ABP, IWS1, IZUMO4, JADE1, JADE2, JADE3, JAG1,
JAG2, JAGN1, JAK1, JAK2, JAKMIP1-DT, JAKMIP2-AS1, JAM3, JAML, JARID2, JARID2-AS1, JCAD, JDP2, JKAMP, JMJD1C, JMJD1C-AS1, JMJD4, JMJD6, JMJD7-PLA2G4B, JMJD8, JMY, JOSD1, JOSD2, JPH4, JPT1, JPT2,
JPX, JRK, JRKL, JSRP1, JTB, JTB-DT, JUN, JUNB, JUND, JUP, KALRN, KANK1, KANK2, KANK4, KANSL1, KANSL1-AS1, KANSL1L, KANSL2, KANSL3, KARS1, KASH5, KAT14, KAT2A, KAT2B, KAT5,
KAT6A, KAT6B, KAT7, KAT8, KATNA1, KATNAL1, KATNAL2, KATNB1, KATNBL1, KAZALD1, KAZALD1-DT, KAZN, KBTBD2, KBTBD3, KBTBD4, KBTBD6, KBTBD6-DT, KBTBD8, KCMF1, KCNA2, KCNA3, KCNA4, KCNA5, KCNAB2, KCNB1,
KCNB2, KCNC3, KCNC4, KCNC4-DT, KCND2, KCNE1, KCNF1, KCNG3, KCNH1, KCNH2, KCNH5, KCNH6, KCNIP1, KCNIP2, KCNIP3, KCNIP4, KCNJ15, KCNJ2, KCNJ2-AS1, KCNJ5-AS1, KCNK1, KCNK3, KCNK5, KCNN2, KCNN3,
KCNN4, KCNQ1, KCNQ2, KCNQ4, KCNRG, KCNS2, KCNS3, KCNT1, KCNT2, KCP, KCTD10, KCTD11, KCTD12, KCTD14, KCTD15, KCTD18, KCTD19, KCTD2, KCTD20, KCTD21-AS1, KCTD3, KCTD4, KCTD5, KCTD6, KCTD7,
KCTD9, KDELR1, KDELR2, KDM1A, KDM1B, KDM2A, KDM2B, KDM3A, KDM3B, KDM4A, KDM4D, KDM5A, KDM5B, KDM5C, KDM6A, KDM6B, KDM7A, KDM7A-DT, KDSR, KEAP1, KEL, KGD4, KHDC1, KHDC4, KHDRBS1,
KHDRBS3, KHK, KHNYN, KIAA0232, KIAA0319, KIAA0319L, KIAA0513, KIAA0586, KIAA0753, KIAA0825, KIAA0930, KIAA1143, KIAA1191, KIAA1191P1, KIAA1328, KIAA1549, KIAA1586, KIAA1671, KIAA1958, KIF11, KIF13A, KIF13B, KIF14, KIF15, KIF16B,
KIF17, KIF18A, KIF18B, KIF19, KIF1B, KIF1C, KIF20A, KIF20B, KIF21A, KIF21B, KIF22, KIF23, KIF23-AS1, KIF26B, KIF27, KIF2A, KIF2C, KIF3B, KIF4A, KIF5B, KIF7, KIF9, KIFAP3, KIFBP, KIFC1,
KIFC2, KIFC3, KIN, KIR3DX1, KIRREL2, KIRREL3-AS3, KIZ, KLC1, KLC2, KLC3, KLC4, KLF1, KLF10, KLF11, KLF13, KLF16, KLF2, KLF2-DT, KLF3, KLF4, KLF5, KLF6, KLF7, KLHDC1, KLHDC10,
KLHDC2, KLHDC7A, KLHDC7B-DT, KLHDC8A, KLHDC8B, KLHDC9, KLHL11, KLHL12, KLHL14, KLHL18, KLHL2, KLHL20, KLHL21, KLHL22, KLHL24, KLHL25P1, KLHL26, KLHL27, KLHL28, KLHL29, KLHL32, KLHL35, KLHL4, KLHL42, KLHL5,
KLHL6, KLHL6-AS1, KLHL7, KLHL8, KLK1, KLK10, KLK13, KLK2, KLK6, KLK8, KLKB1, KLLN, KLRC2, KLRG1, KLRK1, KLRK1-AS1, KMO, KMT2A, KMT2B, KMT2C, KMT2D, KMT2E, KMT5A, KMT5B, KMT5C,
KNL1, KNOP1, KNSTRN, KNTC1, KPNA1, KPNA2, KPNA3, KPNA4, KPNA5, KPNA6, KPNB1, KPNB1-DT, KRABD1, KRABD2, KRABD3, KRABD5, KRAS, KRCC1, KREMEN1, KREMEN2, KRI1, KRIT1, KRR1, KRT10, KRT10-AS1,
KRT13, KRT15, KRT18, KRT19, KRT2, KRT223P, KRT23, KRT36, KRT7, KRT77, KRT8, KRT80, KRT87P, KRT8P12, KRTAP10-3, KRTAP13-3, KRTAP19-7, KRTAP2-4, KRTAP29-1, KRTAP3-1, KRTAP5-9, KRTAP5-AS1, KRTCAP2, KRTCAP3, KRTDAP,
KSR1, KSR2, KTN1, KTN1-AS1, KXD1, KYAT1, KYAT3, KYNU, L1TD1, L3HYPDH, L3MBTL1, L3MBTL3, L3MBTL4, L3MBTL4-AS1, LACC1, LACTB, LACTB2, LACTB2-AS1, LAG3, LAGE3, LAIR1, LAMA1, LAMA2, LAMA3, LAMA4,
LAMB1, LAMB2, LAMB3, LAMB4, LAMC1, LAMC2, LAMP1, LAMP2, LAMTOR1, LAMTOR2, LAMTOR4, LAMTOR5, LAMTOR5-AS1, LANCL1, LANCL2, LAPTM4A, LAPTM4B, LAPTM5, LARGE1, LARGE2, LARP1B, LARP1BP2, LARP4, LARP4B, LARP4B-DT,
LARP7, LARS1, LARS2, LAS1L, LASP1, LAT, LAT2, LATS1, LATS2, LAX1, LAYN, LBH, LBHD1, LBR, LBX2, LBX2-AS1, LCA5, LCA5L, LCIIAR, LCLAT1, LCMT1, LCMT1-AS2, LCN15, LCN2, LCNL1,
LCOR, LCORL, LCP1, LCP2, LDAH, LDB1, LDB2, LDB3, LDC1P, LDHA, LDHB, LDHD, LDLR, LDLRAD3, LDLRAD4, LDLRAP1, LEAP2, LEF1, LEFTY1, LEKR1, LEMD1, LEMD1-AS1, LEMD2, LEMD3, LENG1,
LENG8, LENG8-AS1, LENG9, LEO1, LEPR, LEPROT, LEPROTL1, LETM1, LETM2, LETMD1, LETR1, LFNG, LGALS1, LGALS12, LGALS14, LGALS2, LGALS3, LGALS3BP, LGALS8, LGALS8-AS1, LGALS9, LGALSL, LGI1, LGI4, LGMN,
LGR6, LGSN, LHFPL2, LHFPL4, LHFPL5, LHPP, LHX2, LIAS, LIAT1, LIF, LIFR, LIFR-AS1, LIG3, LIG4, LILRA1, LILRA2, LILRA4, LILRA6, LILRB2, LILRB4, LIMA1, LIMCH1, LIMD1, LIMD2, LIMK1,
LIMK2, LIMS1, LIMS1-AS1, LIMS2, LIN28B, LIN28B-AS1, LIN54, LIN7B, LIN7C, LIN9, LINC-PINT, LINC-ROR, LINC00051, LINC00052, LINC00114, LINC00229, LINC00240, LINC00243, LINC00254, LINC00261, LINC00304, LINC00310, LINC00327, LINC00330, LINC00339,
LINC00355, LINC00426, LINC00466, LINC00467, LINC00471, LINC00472, LINC00484, LINC00486, LINC00504, LINC00539, LINC00540, LINC00570, LINC00574, LINC00589, LINC00628, LINC00629, LINC00635, LINC00654, LINC00656, LINC00658, LINC00659, LINC00665, LINC00667, LINC00670, LINC00680,
LINC00682, LINC00838, LINC00847, LINC00853, LINC00856, LINC00858, LINC00862, LINC00869, LINC00877, LINC00881, LINC00885, LINC00886, LINC00896, LINC00906, LINC00910, LINC00921, LINC00926, LINC00933, LINC00941, LINC00958, LINC00960, LINC00964, LINC00968, LINC00970, LINC00974,
LINC01010, LINC01011, LINC01012, LINC01013, LINC01028, LINC01029, LINC01074, LINC01082, LINC01089, LINC01091, LINC01097, LINC01101, LINC01102, LINC01116, LINC01121, LINC01124, LINC01126, LINC01128, LINC01132, LINC01134, LINC01140, LINC01144, LINC01152, LINC01169, LINC01176,
LINC01194, LINC01215, LINC01229, LINC01251, LINC01258, LINC01262, LINC01270, LINC01275, LINC01278, LINC01281, LINC01283, LINC01287, LINC01293, LINC01300, LINC01303, LINC01305, LINC01315, LINC01317, LINC01322, LINC01332, LINC01347, LINC01350, LINC01353, LINC01354, LINC01359,
LINC01366, LINC01399, LINC01409, LINC01414, LINC01426, LINC01431, LINC01433, LINC01435, LINC01446, LINC01451, LINC01465, LINC01474, LINC01484, LINC01485, LINC01497, LINC01499, LINC01503, LINC01504, LINC01508, LINC01531, LINC01537, LINC01547, LINC01549, LINC01550, LINC01555,
LINC01558, LINC01562, LINC01565, LINC01569, LINC01572, LINC01586, LINC01600, LINC01603, LINC01607, LINC01619, LINC01623, LINC01625, LINC01629, LINC01635, LINC01664, LINC01694, LINC01703, LINC01716, LINC01736, LINC01748, LINC01762, LINC01775, LINC01776, LINC01778, LINC01780,
LINC01800, LINC01805, LINC01806, LINC01825, LINC01829, LINC01844, LINC01852, LINC01870, LINC01888, LINC01890, LINC01902, LINC01907, LINC01910, LINC01914, LINC01919, LINC01923, LINC01931, LINC01960, LINC01962, LINC01970, LINC01972, LINC01985, LINC02026, LINC02028, LINC02029,
LINC02068, LINC02072, LINC02090, LINC02093, LINC02098, LINC02099, LINC02104, LINC02106, LINC02118, LINC02122, LINC02139, LINC02166, LINC02168, LINC02171, LINC02175, LINC02193, LINC02205, LINC02217, LINC02218, LINC02223, LINC02236, LINC02243, LINC02265, LINC02268, LINC02274,
LINC02280, LINC02284, LINC02288, LINC02289, LINC02324, LINC02352, LINC02356, LINC02366, LINC02367, LINC02371, LINC02372, LINC02387, LINC02391, LINC02404, LINC02408, LINC02418, LINC02432, LINC02433, LINC02453, LINC02454, LINC02458, LINC02461, LINC02470, LINC02473, LINC02476,
LINC02481, LINC02482, LINC02506, LINC02517, LINC02518, LINC02522, LINC02530, LINC02541, LINC02552, LINC02569, LINC02593, LINC02596, LINC02608, LINC02610, LINC02611, LINC02613, LINC02614, LINC02615, LINC02623, LINC02642, LINC02643, LINC02644, LINC02652, LINC02653, LINC02659,
LINC02683, LINC02709, LINC02722, LINC02724, LINC02733, LINC02734, LINC02739, LINC02741, LINC02751, LINC02753, LINC02757, LINC02762, LINC02764, LINC02772, LINC02774, LINC02777, LINC02800, LINC02803, LINC02831, LINC02846, LINC02863, LINC02870, LINC02873, LINC02882, LINC02889,
LINC02898, LINC02901, LINC02944, LINC02945, LINC02947, LINC02955, LINC02980, LINC02981, LINC02983, LINC02985, LINC03002, LINC03009, LINC03011, LINC03013, LINC03014, LINC03015, LINC03016, LINC03017, LINC03021, LINC03023, LINC03033, LINC03046, LINC03050, LINC03099, LINC03126,
LINC03133, LINC03140, LINC03143, LINC03146, LINGO1, LINGO1-AS2, LINS1, LIPA, LIPH, LIPT1, LIPT2, LIPT2-AS1, LITAF, LITATS1, LIX1, LIX1L-AS1, LLGL1, LLGL2, LLPH, LLPH-DT, LMAN1L, LMAN2, LMAN2L, LMBR1, LMBR1L,
LMBRD1, LMBRD2, LMF1, LMF2, LMLN, LMNA, LMNB1, LMNB1-DT, LMNB2, LMNTD2, LMO2, LMO4, LMO7, LMO7-AS1, LMTK2, LMX1B, LMX1B-DT, LNC-LBCS, LNCATV, LNCMB1, LNCOC1, LNCOG, LNCTAM34A, LNPEP, LNPK,
LNX2, LOC100128059, LOC100128362, LOC100128770, LOC100129434, LOC100129844, LOC100129923, LOC100130268, LOC100130357, LOC100130612, LOC100131496, LOC100132834, LOC100287148, LOC100287808, LOC100288637, LOC100289091, LOC100289230, LOC100418723, LOC100419293, LOC100419318, LOC100419912, LOC100419928, LOC100420658, LOC100421116, LOC100421173,
LOC100421259, LOC100422418, LOC100505774, LOC100505942, LOC100506235, LOC100506444, LOC100506474, LOC100507053, LOC100507250, LOC100507562, LOC100652758, LOC100996437, LOC101060000, LOC101926907, LOC101926956, LOC101927018, LOC101927143, LOC101927259, LOC101927269, LOC101927344, LOC101927413, LOC101927468, LOC101927557, LOC101927572, LOC101927588,
LOC101927609, LOC101927687, LOC101927702, LOC101927727, LOC101927822, LOC101927839, LOC101927845, LOC101928053, LOC101928389, LOC101928450, LOC101928782, LOC101928796, LOC101928893, LOC101928924, LOC101928965, LOC101929073, LOC101929269, LOC101929270, LOC101929297, LOC101929408, LOC101929488, LOC101929566, LOC101929609, LOC101929657, LOC101929698,
LOC101930100, LOC102546299, LOC102723305, LOC102723324, LOC102723670, LOC102723701, LOC102723834, LOC102723971, LOC102724087, LOC102724220, LOC102724452, LOC102724877, LOC105274304, LOC105369147, LOC105369167, LOC105369728, LOC105369908, LOC105370047, LOC105370061, LOC105370103, LOC105370489, LOC105370532, LOC105370670, LOC105370777, LOC105370941,
LOC105370969, LOC105371062, LOC105371083, LOC105371240, LOC105371279, LOC105371430, LOC105371574, LOC105371734, LOC105371757, LOC105371773, LOC105371789, LOC105371856, LOC105371899, LOC105372165, LOC105372295, LOC105372321, LOC105372424, LOC105372430, LOC105372480, LOC105372705, LOC105372738, LOC105372969, LOC105372988, LOC105373346, LOC105373418,
LOC105373496, LOC105373888, LOC105374235, LOC105374308, LOC105374593, LOC105374655, LOC105375070, LOC105375743, LOC105375826, LOC105375878, LOC105375903, LOC105375924, LOC105376070, LOC105376805, LOC105376892, LOC105377134, LOC105377543, LOC105377858, LOC105378333, LOC105378933, LOC105379327, LOC107984643, LOC107984948, LOC107985020, LOC107985532,
LOC107985688, LOC107985792, LOC107986277, LOC107986448, LOC107986453, LOC107986837, LOC112268411, LOC117779438, LOC122455340, LOC122526780, LOC124900175, LOC124900179, LOC124900192, LOC124900193, LOC124900217, LOC124900228, LOC124900246, LOC124900256, LOC124900275, LOC124900305, LOC124900311, LOC124900324, LOC124900346, LOC124900372, LOC124900393,
LOC124900398, LOC124900414, LOC124900428, LOC124900430, LOC124900476, LOC124900558, LOC124900637, LOC124900886, LOC124901355, LOC124901405, LOC124901582, LOC124901827, LOC124901990, LOC124902108, LOC124902280, LOC124902453, LOC124902629, LOC124902709, LOC124902769, LOC124902860, LOC124902923, LOC124903031, LOC124903372, LOC124903387, LOC124903629,
LOC124903667, LOC124903852, LOC124904039, LOC124904151, LOC124904154, LOC124904478, LOC124904522, LOC124904546, LOC124904631, LOC124904642, LOC124904686, LOC124904687, LOC124904695, LOC124904701, LOC124904769, LOC124904863, LOC124904890, LOC124904917, LOC124905067, LOC124905092, LOC124905119, LOC124905134, LOC124905170, LOC124906195, LOC124906209,
LOC124906346, LOC124906348, LOC124906379, LOC124906551, LOC124906712, LOC124907725, LOC124907890, LOC124909446, LOC127814295, LOC158434, LOC196469, LOC283299, LOC317727, LOC388282, LOC389602, LOC613206, LOC642361, LOC645967, LOC646548, LOC729732, LOC730098, LOC730668, LOC93429, LOH12CR2, LONP1,
LONP2, LONRF1, LONRF3, LOX, LOXHD1, LOXL1, LOXL1-AS1, LOXL2, LOXL3, LPAR5, LPAR6, LPCAT1, LPCAT3, LPCAT4, LPGAT1-AS1, LPIN1, LPIN2, LPIN3, LPO, LPP, LPP-AS2, LPXN, LRATD1, LRATD2, LRBA,
LRCH4, LRFN4, LRFN5, LRG1, LRIF1, LRIG2, LRIG2-DT, LRMDA, LRP1-AS, LRP10, LRP11-AS1, LRP12, LRP2, LRP2BP, LRP3, LRP4, LRP4-AS1, LRP5L, LRP6, LRP8, LRPAP1, LRPPRC, LRR1, LRRC1, LRRC14,
LRRC17, LRRC20, LRRC23, LRRC25, LRRC27, LRRC28, LRRC32, LRRC34, LRRC36, LRRC37A3, LRRC37A5P, LRRC37A6P, LRRC37B, LRRC4, LRRC40, LRRC41, LRRC42, LRRC45, LRRC46, LRRC47, LRRC49, LRRC51, LRRC57, LRRC58, LRRC59,
LRRC61, LRRC63, LRRC7, LRRC70, LRRC71, LRRC74B, LRRC77P, LRRC78P, LRRC8A, LRRC8B, LRRC8C, LRRC8C-DT, LRRC8D, LRRC8E, LRRC9, LRRCC1, LRRFIP1, LRRFIP2, LRRIQ3, LRRN1, LRRN3, LRRN4, LRRTM3, LRRTM4, LRSAM1,
LRTM1, LRWD1, LSG1, LSM1, LSM10, LSM11, LSM12, LSM14A, LSM14B, LSM2, LSM4, LSM5, LSM6, LSM7, LSM8, LSMEM1, LSP1, LSR, LSS, LST1, LTA4H, LTAP1, LTB4R, LTB4R2, LTBP1,
LTBP2, LTBP3, LTBP4, LTBR, LTC4S, LTF, LTK, LTN1, LTO1, LTV1, LUC7L, LUC7L2, LUC7L3, LUCAT1, LURAP1, LURAP1L-AS1, LUZP1, LUZP2, LXN, LY6G5C, LY6K, LY6S-AS1, LY86, LY86-AS1, LY9,
LY96, LYG2, LYL1, LYN, LYPD1, LYPD6B, LYPLA1, LYPLA2, LYPLAL1, LYPLAL1-DT, LYRM1, LYRM2, LYRM4, LYRM7, LYRM9, LYSET, LYSMD1, LYSMD3, LYST, LYVE1, LYZ, LZIC, LZTFL1, LZTR1, LZTS2,
LZTS3, M1AP, M6PR, MACC1, MACF1, MACIR, MACO1, MACROD1, MACROD2, MACROH2A1, MAD1L1, MAD2L1, MAD2L1BP, MAD2L2, MADCAM1, MADD, MAEA, MAF, MAF1, MAFF, MAFG, MAFK, MAGEB2, MAGEC2, MAGED1,
MAGEF1, MAGEH1, MAGI1, MAGOH, MAGOH-DT, MAGOHB, MAGT1, MAHAC, MAIP1, MAJIN, MAK, MAK16, MALAT1, MALRD1, MALSU1, MALT1, MALT1-AS1, MAMDC2-AS1, MAML1, MAML2, MAML3, MAN1A1, MAN1A2, MAN1B1, MAN1B1-DT,
MAN1C1, MAN2A1, MAN2A2, MAN2C1, MANBA, MANBAL, MANCR, MANEA, MANEA-DT, MANEAL, MANF, MANSC1, MAP1A, MAP1B, MAP1LC3A, MAP1LC3B, MAP1LC3B2, MAP1S, MAP2, MAP2K1, MAP2K2, MAP2K3, MAP2K4, MAP2K5, MAP2K5-DT,
MAP2K6, MAP2K7, MAP3K1, MAP3K11, MAP3K12, MAP3K13, MAP3K14, MAP3K2, MAP3K2-DT, MAP3K20, MAP3K21, MAP3K3, MAP3K4, MAP3K4-AS1, MAP3K5, MAP3K7, MAP3K7CL, MAP3K8, MAP4, MAP4K1, MAP4K2, MAP4K3, MAP4K3-DT, MAP4K4, MAP4K5,
MAP7, MAP7D1, MAP9, MAPDA, MAPK1, MAPK10, MAPK12, MAPK13, MAPK14, MAPK1IP1L, MAPK3, MAPK4, MAPK6, MAPK6-DT, MAPK7, MAPK8, MAPK8IP3, MAPKAP1, MAPKAPK3, MAPKAPK5, MAPKAPK5-AS1, MAPKBP1, MAPRE2, MAPT, MARCHF1,
MARCHF10, MARCHF10-AS1, MARCHF10-DT, MARCHF2, MARCHF3, MARCHF4, MARCHF5, MARCHF6, MARCHF6-DT, MARCHF7, MARCHF8, MARCKS, MARCO, MARF1, MARK1, MARK2, MARK3, MARK4, MARS1, MARS2, MARVELD1, MARVELD2, MARVELD3, MASCRNA, MAST1,
MAST2, MAST3, MAST4, MASTL, MAT2A, MAT2B, MATCAP2, MATK, MATN1, MATN1-AS1, MATN2, MATN3, MATR3, MAVS, MAX, MAZ, MB, MBD2, MBD3, MBD3L1, MBD4, MBD5, MBD6, MBL1P, MBLAC2,
MBNL1, MBNL1-AS1, MBNL2, MBNL3, MBOAT1, MBOAT2, MBOAT4, MBOAT7, MBP, MBTD1, MBTPS1, MBTPS2, MC3R, MC4R, MCAT, MCC, MCCC1, MCCC2, MCEE, MCEMP1, MCF2L, MCF2L2, MCFD2, MCFD2-AS1, MCIDAS,
MCL1, MCM10, MCM2, MCM3, MCM3AP, MCM3AP-AS1, MCM4, MCM5, MCM6, MCM7, MCM8, MCM8-AS1, MCM9, MCMBP, MCOLN1, MCPH1, MCPH1-DT, MCRIP1, MCRIP2, MCRS1, MCTP1, MCTP2, MCTS1, MCTS2, MCU,
MCUB, MCUR1, MDC1, MDFI, MDFIC, MDGA1, MDH1, MDH2, MDM2, MDM4, MDN1, MDP1, ME1, ME2, MEAF6, MEAK7, MECOM, MECP2, MECR, MED1, MED10, MED12, MED12L, MED13, MED14,
MED15, MED16, MED17, MED18, MED19, MED20, MED21, MED22, MED23, MED24, MED25, MED26, MED28, MED28-DT, MED29, MED30, MED4, MED6, MED8, MEF2A, MEF2C, MEF2C-AS1, MEF2D, MEFV, MEG3,
MEGF10, MEGF11, MEGF8, MEGF9, MEIG1, MEIKIN, MEIOB, MEIOC, MEIS1, MEIS2, MELK, MELTF, MELTF-AS1, MEMO1, MEMO1P4, MEN1, MEPCE, MERTK, MESD, MESP2, MEST, MET, METAP1, METAP1D, METAP2,
Metazoa_SRP, METRNL, METTL13, METTL15, METTL16, METTL18, METTL21A, METTL22, METTL23, METTL24, METTL25, METTL25B, METTL26, METTL2A, METTL2B, METTL3, METTL5, METTL6, METTL8, METTL9, MEX3B, MEX3C, MEX3D, MFAP1, MFAP3,
MFAP4, MFGE8, MFHAS1, MFN2, MFNG, MFSD1, MFSD11, MFSD12, MFSD2A, MFSD6, MFSD6L, MFSD8, MGA, MGAT1, MGAT2, MGAT4B, MGAT4EP, MGAT5, MGAT5B, MGC16275, MGLL, MGME1, MGP, MGRN1, MGST1,
MGST2, MGST3, MHENCR, MIA2, MIA2-AS1, MIA3, MIAT, MIATNB, MIB1, MICA, MICA-AS1, MICAL1, MICAL2, MICAL3, MICALL1, MICALL2, MICB, MICOS10, MICOS10-DT, MICOS13, MICU1, MICU2, MICU3, MID1, MID1IP1,
MID2, MIDEAS, MIDEAS-AS1, MIDN, MIEF1, MIEF2, MIEN1, MIER1, MIER3, MIF, MIF4GD, MIF4GD-DT, MIGA1, MIGA2, MIIP, MILIP, MILR1, MIMS1, MIMS2, MINCR, MINDY1, MINDY2, MINDY2-DT, MINDY3, MINDY4,
MINK1, MIOS, MIPEP, MIPEPP3, MIPOL1, MIR1-1HG, MIR100HG, MIR103A2, MIR106AHG, MIR1183, MIR1205, MIR1207, MIR1208, MIR1245B, MIR1258, MIR1282, MIR1284, MIR1302-3, MIR130AHG, MIR1322, MIR138-1, MIR142HG, MIR145, MIR146B, MIR1470,
MIR148B, MIR151A, MIR153-1, MIR1538, MIR155HG, MIR1587, MIR17HG, MIR182, MIR184, MIR188, MIR191, MIR1915, MIR1915HG, MIR193A, MIR193BHG, MIR194-2HG, MIR1976, MIR203A, MIR205HG, MIR210, MIR210HG, MIR2113HG, MIR223HG, MIR22HG, MIR23A,
MIR27A, MIR302A, MIR302C, MIR302CHG, MIR302D, MIR3124, MIR3125, MIR3142HG, MIR3143, MIR3153, MIR3154, MIR3155A, MIR3160-1, MIR3161, MIR3180-4, MIR3180-5, MIR3181, MIR3188, MIR3189, MIR3190, MIR31HG, MIR3202-2, MIR320A, MIR320C1, MIR323B,
MIR325HG, MIR339, MIR3613, MIR3622B, MIR3661, MIR3667HG, MIR367, MIR3678, MIR3680-1, MIR3681HG, MIR378D2HG, MIR3912, MIR3913-1, MIR3922, MIR3924, MIR3926-2, MIR3928, MIR3936HG, MIR3945, MIR3945HG, MIR425, MIR4252, MIR4258, MIR4259, MIR4263,
MIR4276, MIR4322, MIR4421, MIR4422HG, MIR4425, MIR4428, MIR4435-2HG, MIR4437, MIR4441, MIR4449, MIR4453HG, MIR4458HG, MIR4466, MIR4470, MIR4479, MIR4482, MIR4487, MIR4492, MIR4497, MIR449C, MIR4505, MIR4512, MIR4513, MIR4515, MIR4519,
MIR4521, MIR4522, MIR4530, MIR4536-1, MIR4638, MIR4645, MIR4659B, MIR4664, MIR4672, MIR4674, MIR4676, MIR4677, MIR4690, MIR4703, MIR4706, MIR4710, MIR4726, MIR4727, MIR4729, MIR4733, MIR4733HG, MIR4734, MIR4736, MIR4744, MIR4752,
MIR4754, MIR4757, MIR4766, MIR4770, MIR4777, MIR4780, MIR4787, MIR4795, MIR485, MIR505, MIR5087, MIR5091, MIR5093, MIR5094, MIR512-1, MIR5188, MIR5194, MIR532, MIR548AC, MIR548AE2, MIR548AL, MIR548AQ, MIR548AW, MIR548H2, MIR548H3,
MIR550A3, MIR550B1, MIR5583-1, MIR567, MIR5684, MIR5695, MIR5696, MIR5700, MIR5708, MIR574, MIR584, MIR607, MIR6075, MIR6089, MIR609, MIR6124, MIR615, MIR616, MIR638, MIR6499, MIR668, MIR6781, MIR6790, MIR6813, MIR6815,
MIR6821, MIR6853, MIR6863, MIR7-2, MIR7-3, MIR7-3HG, MIR7153, MIR7156, MIR7157, MIR759, MIR760, MIR762, MIR762HG, MIR7845, MIR7849, MIR7850, MIR7974, MIR9-1, MIR9-1HG, MIR9-3HG, MIR924HG, MIR933, MIR942, MIR99AHG, MIRLET7I,
MIRLET7IHG, MIS12, MIS18A, MIS18BP1, MISFA, MISO1, MISP3, MITD1, MITF, MIX23, MKI67, MKKS, MKLN1, MKLN1-AS, MKNK1, MKNK2, MKRN1, MKRN2, MKRN3, MKS1, MLC1, MLEC, MLF2, MLH1, MLH3,
MLKL, MLLT1, MLLT10, MLLT3, MLLT6, MLST8, MLX, MLXIP, MLXIPL, MMACHC, MMADHC, MMADHC-DT, MMD, MME, MMP10, MMP11, MMP15, MMP16, MMP19, MMP2, MMP24, MMP24OS, MMP8, MMP9, MMRN1,
MMRN2, MMS19, MMS22L, MMUT, MNAT1, MND1, MNDA, MNMIP1, MNT, MOAP1, MOB1A, MOB1B, MOB3A, MOB3B, MOB3C, MOB4, MOBP, MOCS1, MOCS2, MOCS2-DT, MOCS3, MOK, MON1A, MON1B, MON2,
MORC3, MORF4L1, MORF4L2, MORN1, MORN3, MOSPD1, MOSPD2, MOSPD3, MOV10, MOV10L1, MPC1, MPC2, MPDU1, MPDU1-AS1, MPDZ, MPG, MPHOSPH10, MPHOSPH6, MPHOSPH8, MPHOSPH9, MPIG6B, MPLKIP, MPND, MPP1, MPP2,
MPP3, MPP4, MPP7, MPPE1, MPRIP, MPST, MPV17, MPV17L2, MPZ, MPZL1, MR1, MRAP2, MRAS, MRC2, MRE11, MREG, MRFAP1, MRFAP1L1, MRFAP1L2, MRGBP, MRM1, MRM2, MRM3, MRNIP, MRNIP-DT,
MRO, MROH1, MROH6, MROH7, MROH8, MRPL1, MRPL10, MRPL11, MRPL12, MRPL13, MRPL14, MRPL15, MRPL16, MRPL17, MRPL18, MRPL2, MRPL20, MRPL20-AS1, MRPL21, MRPL22, MRPL24, MRPL27, MRPL3, MRPL30, MRPL33,
MRPL34, MRPL35, MRPL36, MRPL37, MRPL38, MRPL39, MRPL4, MRPL40, MRPL42P6, MRPL44, MRPL46, MRPL48, MRPL49, MRPL50, MRPL51, MRPL52, MRPL54, MRPL57, MRPL58, MRPL9, MRPS10, MRPS11, MRPS14, MRPS15, MRPS16,
MRPS17, MRPS18A, MRPS18B, MRPS18C, MRPS2, MRPS21, MRPS22, MRPS23, MRPS24, MRPS25, MRPS26, MRPS27, MRPS28, MRPS30, MRPS30-DT, MRPS31, MRPS31P5, MRPS33, MRPS34, MRPS35, MRPS5, MRPS6, MRPS7, MRRF, MRS2,
MRTFA, MRTFB, MS4A1, MS4A14, MS4A3, MS4A4A, MS4A4E, MS4A6A, MS4A6E, MS4A7, MSANTD2, MSANTD2-AS1, MSANTD3, MSANTD4, MSC-AS1, MSH2, MSH3, MSH6, MSI1, MSI2, MSL1, MSL2, MSL3, MSLNL, MSMO1,
MSMP, MSN, MSRA, MSRB1, MSRB2, MSRB3, MSS51, MST1, MST1R, MSTO1, MT-ATP6, MT-ATP8, MT-CO1, MT-CO2, MT-CO3, MT-CYB, MT-ND1, MT-ND2, MT-ND3, MT-ND4, MT-ND4L, MT-ND5, MT-ND6, MT-RNR1, MT-RNR2,
MT-TA, MT-TC, MT-TD, MT-TE, MT-TF, MT-TG, MT-TH, MT-TI, MT-TK, MT-TL1, MT-TL2, MT-TM, MT-TN, MT-TP, MT-TQ, MT-TR, MT-TS1, MT-TS2, MT-TT, MT-TV, MT-TW, MT-TY, MT1X, MT2A, MTA1,
MTA1-DT, MTA2, MTA3, MTA3P1, MTAP, MTARC1, MTARC2, MTBP, MTCH1, MTCH2, MTCL1, MTCL2, MTCO1P20, MTCO2P20, MTCO2P33, MTCO3P12, MTCO3P2, MTCP1, MTDH, MTDHP3, MTERF1, MTERF3, MTERF4, MTF1, MTF2,
MTFR1, MTFR1L, MTFR2, MTG1, MTG2, MTHFD1, MTHFD1L, MTHFD2, MTHFD2L, MTHFS, MTIF2, MTIF3, MTLN, MTMR10, MTMR11, MTMR12, MTMR14, MTMR2, MTMR3, MTMR4, MTMR7, MTMR9, MTMR9LP, MTNAP1, MTND3P17,
MTND4LP17, MTND4P24, MTND5P11, MTND5P33, MTND6P4, MTNR1A, MTO1, MTOR, MTPAP, MTPN, MTR, MTRES1, MTREX, MTRF1, MTRF1L, MTRFR, MTRR, MTSS1, MTSS2, MTTP, MTURN, MTUS1, MTUS1-DT, MTUS2, MTX1,
MTX2, MTX3, MUC1, MUC12-AS1, MUCL1, MUCL3, MUL1, MUS81, MUSK, MUTYH, MVB12A, MVD, MVP, MX1, MX2, MXD1, MXD3, MXD4, MXI1, MYADM, MYB, MYBBP1A, MYBL1, MYBL2, MYBPC1,
MYBPH, MYBPHL, MYC, MYCBP2, MYD88, MYDGF, MYEF2, MYEOV, MYG1, MYH2, MYH7B, MYH9, MYH9-DT, MYL11, MYL12-AS1, MYL12A, MYL12B, MYL3, MYL4, MYL5, MYL6, MYL6B, MYL6B-AS1, MYLIP, MYLK,
MYLK3, MYNN, MYO10, MYO15A, MYO15B, MYO18A, MYO18B, MYO19, MYO1A, MYO1B, MYO1C, MYO1D, MYO1E, MYO1F, MYO1G, MYO3A, MYO3B-AS1, MYO5A, MYO5B, MYO6, MYO7A, MYO9A, MYO9B, MYOF, MYOM1,
MYOM2, MYOM3, MYORG, MYOZ1, MYRF, MYRFL, MYT1L, MYZAP, MZB1, MZT1, MZT2A, MZT2B, N4BP1, N4BP2, N4BP2L2, NAA15, NAA20, NAA30, NAA35, NAA38, NAA40, NAA50, NAA50P2, NAA60, NAA80,
NAAA, NAALADL2, NAB1, NAB2, NABP1, NABP2, NACA, NACC1, NACC2, NADK, NADK2, NADSYN1, NAE1, NAF1, NAGA, NAGK, NAGLU, NAIF1, NALCN, NALF1, NALT1, NAMPT, NAMPT-AS1, NANOG, NANOS3,
NANP, NANS, NAP1L1, NAP1L4, NAPA, NAPB, NAPEPLD, NAPG, NAPRT, NAPSA, NARF, NARF-AS2, NARS1, NARS2, NARS2-AS1, NASP, NAT1, NAT10, NAT14, NAV1, NAV2, NAV3, NAXD, NAXEP2, NBAS,
NBEA, NBEAL1, NBEAL2, NBN, NBPF1, NBPF11, NBPF12, NBPF25P, NBPF3, NBR1, NCAM1, NCAM1-AS2, NCAM2, NCAPD2, NCAPD3, NCAPG, NCAPG2, NCAPH, NCAPH2, NCBP1, NCBP2, NCBP2AS2, NCBP2L, NCBP3, NCDN
